Organism: Homo sapiens
Source: miEAA, NPInter mature

microRNAs (1):
hsa-miR-186-3p

microRNA set: NUDT13
